Organism: Macaca mulatta
Source: Gene Ontology annotations
Aspect: cellular component
Evidence codes: IBA biological aspect of ancestor; IEA electronic annotation

Genes annotated directly (7):
- CHUK: part of, IBA; IEA
- ERC1 (ELKS/RAB6-interacting/CAST family member 1): part of, IEA
- IFIT5 (interferon induced protein with tetratricopeptide repeats 5): colocalizes with, IEA
- IKBKB: part of, IBA; IEA
- IKBKG: part of, IEA; IBA
- PYCARD (PYD and CARD domain containing): part of, IEA | colocalizes with, IEA
- TRIM40 (tripartite motif containing 40): part of, IEA

GO term: IkappaB kinase complex
A trimeric protein complex that phosphorylates inhibitory-kappaB (I-kappaB) proteins. The complex is composed of two kinase subunits (alpha and beta) and a regulatory gamma subunit (also called NEMO). In a resting state, NF-kappaB dimers are bound to inhibitory IKB proteins, sequestering NF-kappaB in the cytoplasm. Phosphorylation of I-kappaB targets I-kappaB for ubiquitination and proteasomal degradation, thus releasing the NF-kappaB dimers, which can translocate to the nucleus to bind DNA and regulate transcription.
Identifier: GO:0008385
Synonyms: heterotrimeric IKK complex; IKK complex; trimeric IKK complex
Parent terms: is a serine/threonine protein kinase complex; part of cytosol
